cytokine mediated signaling pathway
Rattus norvegicus, Rat Genome Database Pathway Ontology annotations

Cytokine-initiated signaling pathways play important roles in innate and adaptive immunity, as well as cell proliferation and apoptosis.

Identifier: PW:0000828
Parent terms: is a cytokine and chemokine mediated signaling pathway; is a signaling pathway pertinent to immunity
Child terms with annotated genes: tumor necrosis factor superfamily mediated signaling pathway (88); Interleukin mediated signaling pathway (256); interferon mediated signaling pathway (43); erythropoietin signaling pathway (34)
Evidence codes: IEA electronic annotation

Genes annotated directly: IEA from KEGG (195):
Ackr3, Acvr1, Acvr1b, Acvr2a, Acvr2b, Amh, Amhr2, Bmpr1a, Bmpr1b, Bmpr2, Ccl12, Ccl20, Ccl22, Ccl25, Ccl28, Ccl3, Ccl4, Ccl5, Ccr1, Ccr10, Ccr1l1, Ccr2, Ccr3, Ccr4, Ccr5,
Ccr6, Ccr7, Ccr8, Ccr9, Cd27, Cd40, Cd40lg, Cd70, Clcf1, Cntf, Cntfr, Crlf2, Csf1, Csf1r, Csf2, Csf2ra, Csf2rb, Csf3, Csf3r, Ctf1, Cx3cl1, Cx3cr1, Cxcl10, Cxcl11, Cxcl12,
Cxcl13, Cxcl14, Cxcl16, Cxcl2, Cxcl9, Cxcr3, Cxcr4, Cxcr5, Cxcr6, Eda, Eda2r, Edar, Egf, Egfr, Epo, Epor, Fas, Faslg, Flt1, Flt3, Flt4, Ghr, Hgf, Ifna1, Ifna2,
Ifna4, Ifna4l1, Ifna5, Ifnar1, Ifnb1, Ifng, Ifngr1, Ifngr2, Ifnk, Ifnlr1, Il10, Il10ra, Il10rb, Il11, Il11ra1, Il12a, Il12b, Il12rb1, Il12rb2, Il13, Il13ra1, Il15, Il17b, Il17ra, Il17rb,
Il18, Il18r1, Il1a, Il1b, Il1r1, Il1r2, Il1rap, Il2, Il20ra, Il20rb, Il21, Il21r, Il22, Il22ra1, Il22ra2, Il23a, Il23r, Il25, Il2ra, Il2rb, Il2rg, Il3, Il3ra, Il4, Il4r,
Il5, Il5ra, Il6, Il6r, Il6st, Il7, Il7r, Il9, Il9r, Kdr, Kit, Kitlg, Lep, Lepr, Lif, Lifr, Lta, Ltb, Ltbr, Met, Mpl, Ngfr, Osm, Osmr, Pdgfa,
Pdgfra, Pdgfrb, Pf4, Ppbp, Prl, Prlr, Relt, Tgfb1, Tgfb2, Tgfb3, Tgfbr1, Tgfbr2, Tnf, Tnfrsf11a, Tnfrsf11b, Tnfrsf12a, Tnfrsf13b, Tnfrsf13c, Tnfrsf14, Tnfrsf17, Tnfrsf18, Tnfrsf19, Tnfrsf1a, Tnfrsf1b, Tnfrsf21,
Tnfrsf25, Tnfrsf4, Tnfrsf8, Tnfrsf9, Tnfsf10, Tnfsf11, Tnfsf12, Tnfsf13, Tnfsf13b, Tnfsf14, Tnfsf15, Tnfsf18, Tnfsf4, Tnfsf8, Tnfsf9, Tpo, Tslp, Vegfc, Vegfd, Xcr1

Further genes annotated to more specific terms (290):
Casp7, Pik3r3, Aim2, Hras, Mapk11, Sdcbp, Alox12b, Nsmaf, Plcg1, Relb, Hmga1, Il18rap, Dap3, Pik3r2, Ppp3ca, Srp9, Itgb3, Foxo1, Map3k1, Mybl1, Aicda, Cyld, Ccl17, Parp14, Rnf31,
Calm1, Adam17, Il17f, Casp3, Crkl, Peli1, Ube2n, Pias3, Tff3, Prkcd, Ighg1, Stat3, Src, Cebpd, Gadd45g, Ppp2r5d, Rap1b, Spi1, Pik3ca, Nras, Nfkb2, Peli2, Calm2, Map2k6, Socs3,
Irf1, Shc1, Cltc, Prkaca, Fgg, Id1, Tab2, Pigr, Irak4, Il13ra2, Ccl2, Irf9, Rack1, Ikbkg, Il27ra, Lck, Bid, Cxcl1, Ikzf3, Pik3cb, Mapk8, Irs2, Sharpin, Chuk, Myd88,
Map2k3, Pycard, Cd3e, Raf1, Gzmb, Tnfaip3, Il13ra1-ps1, Vav2, Rela, A2m, Stat1, Ptges2, Smad7, Trpc6, Cd8a, Pim1, Mapkapk2, Gab1, Mapk10, Casp1, RT1-CE16, Ebi3, Irf8, Crebbp, Thy1,
Tnfrsf10b, Tbx21, Ccl11, Ccl26, Mtor, Ighe, Bcl6, Faim2, Rnf11, Nfkb1, Stam, Mapk14, Pias1, Ikbkb, Cebpb, Pik3r1, Smpd1, Traf2, Il1rn, Syk, Tradd, Map4k2, Ppp3r1, Bcl2l1, Nlrp3,
Map2k1, Sos2, Tnfrsf22, Retnlb, Camk2g, Nlrp1a, Stat2, Prkci, Sos1, Tec, Stat5a, Pias4, Gtf3a, Rbck1, Ptk2b, Rasa1, Lbp, Fes, Arg1, Cbl, Fos, Pdpk1, Fcer2, Myc, Map4k3,
Ube2v1, Tax1bp1, Sigirr, Sphk2, RT1-Da, Map3k7, Cnksr1, Socs1, Inpp5d, Hdac1, Nrk, Traf6, Irak2, Stam2, Hsp90b1, Lmo4, Plcg2, Hlx, Ripk1, Atf2, Dok2, Ets1, Crp, Tab1, Alox15,
Myb, Rhoa, Hck, Mapk9, Erc1, Map2k4, Il19, Vav1, Map3k3, B2m, Nfkbia, Selp, Smpd2, Adam10, Dapk1, Ywhaz, Fadd, Prkacb, Rfc1, Stat6, Tyk2, Birc3, Gzma, Il24, Cd247,
Bcl2, Rps6kb1, Mapk3, Akt1, Cflar, Map4k5, Prkcz, Ep300, Ptpn6, Nos2, Gata3, Gadd45b, Camk2d, Col1a2, Txn1, Grb2, Map2k7, Mitf, Lyn, Cxcl3, Tnik, Traf5, Mcl1, Ripk2, Sh2b3,
Timp1, Cd8b, Jak1, Irf4, Fyn, Peli3, Egr2, Irak3, Pik3cd, Ticam2, Camk2a, Btk, Jun, Rffl, Mapk1, Bag4, Ywhag, Cd3d, Tollip, Traf1, Itch, Eomes, Jak2, Il17a, Birc2,
Map2k2, Mpo, Socs5, Jak3, Ezr, Madd, Sp1, Map3k11, Casp8, Sqstm1, Rapgef1, Map4k4, Irs1, Irak1, Cd3g, Cd4, Map3k5, Il27, Tab3, Cav1, Gab2, Oprm1, Junb, Itga3, Cish,
Calm3, Rab7a, Ptpn11, Stat5b, Camk2b, Prkcb, Rac1, Col1a1, RT1-Db1, Prkce, Cdk2, Ppp3cb, Rap1a, Stat4, Socs2
